Organism: Homo sapiens
Source: GenCC gene-disease validity submissions

Genes (1):
- VARS1 (valyl-tRNA synthetase 1): definitive (autosomal recessive, ClinGen) PMID:25035493 PMID:26539891; definitive (autosomal recessive, Illumina) PMID:25035493 PMID:26539891; strong (autosomal recessive, PanelApp Australia) PMID:26539891 PMID:29691655

Disease: neurodevelopmental disorder with microcephaly, seizures, and cortical atrophy
Identifier: MONDO:0060621
